Organism: Mus musculus
Source: Alliance of Genome Resources disease annotations
Evidence codes: IEA electronic annotation; TAS traceable author statement

Associated genes (1):
- Spart (spartin): implicated via orthology, IEA based on SPART (Hsa), spartin (Dme) | implicated, TAS (Spart<tm1.1Xen>) PMID:22619377

Disease: Troyer syndrome
A hereditary spastic paraplegia that is characterized by spasticity of the leg muscles, progressive muscle weakness, paraplegia, muscle wasting in the hands and feet (distal amyotrophy), small stature, developmental delay, learning disorders, speech difficulties (dysarthria), and mood swings, and has material basis in a mutation of the SPG20 gene.
Identifier: DOID:0050886
Synonyms: autosomal recessive spastic paraplegia 20; autosomal recessive spastic paraplegia Troyer type; autosomal recessive spastic paraplegia type 20; childhood-onset spastic paraparesis with distal muscle wasting; Cross-McKusick syndrome; hereditary spastic paraplegia 20
Parent terms: is a autosomal recessive disease; is a hereditary spastic paraplegia
